# translational

Organism: Homo sapiens
Source: Harmonizome dataset GeneRIF Biological Term Annotations
Set type: biological term
Association: gene-biological term associations from literature-supported statements describing functions of genes
Measurement: association by literature curation

Genes (310):
TNFSF10, MTOR, MIR10B, SLC16A12, RHOA, APC, PRKD1, PTGS1, SOX9, MMP13, PAPOLA, PTGS2, P4HA1, MET, MIR140, PABPC1, ORAI1, FOLH1, ACO1, BACE1, DND1, SERPINF1, MIR939, PARP1, HNRNPA1,
MKNK1, FBXW7, ACACA, EIF2A, H1-2, AR, MAP3K5, CDK5R1, NFKB1, SOX2, L1CAM, EIF4A1, TMPRSS2, WT1, PTEN, DVL3, MSI1, RPS6, QKI, NR3C1, FUBP1, DLG1, STK11, KLF13, ETV6,
MMP2, BCL2, EIF2AK2, SP1, RACK1, IGF1R, TNF, TYMS, MIR5739, SERPINE1, ADAM12, ETF1, RDX, CAV1, PICK1, HIF1A, CDC25A, EIF4B, EPO, IDH2, EGFR, ITGAV, TDRD3, ICAM1, CENPB,
EIF2AK4, RPL13A, MMP9, GCM1, CPEB1, POU5F1, ASAH2, SEMA5A, MT-TL1, GATA1, GP1BA, TIA1, NUCLEOLIN, KLRK1, EIF4G2, TNRC6A, FUS, SPAG11B, UBB, NOS1, SLC23A2, TRPM7, BCL2L1, EIF4G1, YBX1,
PANK2, HHEX, CADM1, MAPK3, TP53, MMP14, APP, CSNK2B, EIF4A2, PRKAB1, SPI1, ZFP36, ATP5F1B, SHOX, BEST1, EPAS1, SMAD4, FASN, MVK, TXNIP, BDNF, KEL, VCX3A, RALA, ZFPM1,
HCST, SGMS1, TIAL1, PAIP1, MIR10A, CDH2, MIR125A, NCAM1, NR1H3, BOLL, SAT1, DDX6, PURA, MIR127, MIR21, HELZ, BCR, ABL1, RSL1D1, MAP2K2, VEGFA, KAT2B, AGO2, AURKA, ILF3,
EZR, VHL, DHFR, WAS, MYH6, GRN, ALDH1A1, EIF6, MOS, SH2D2A, KLF7, ADAM17, DICER1, TERT, VTCN1, PRKCH, TGFB2, RPL26, NR1H2, RABEP1, RAP1A, IL11RA, KDR, MIR194-1, SRSF1,
SPAST, PUM2, MIR221, CCND1, TOB1, MCL1, NOS2, RPS23, IGF2, RUNX2, LIN28A, PDCD4, MTR, SOCS3, PCSK9, EIF2S1, GADD45A, MAP3K1, TWIST1, HNRNPC, FMR1, ADCY8, CDKN1A, SP3, ADRB2,
ATM, ABCA1, GATA3, NTRK3, MAP2K1, MIR200A, ST8SIA2, MID1, LRRK2, DKC1, CTSD, ERBB2, DMD, EIF2AK1, MIR302A, ADAM10, GSK3B, ATF5, GRK2, EIF4EBP1, EPRS1, CEBPA, IGF2BP1, LARS2, SIAH1,
RDM1, CDK5, S100A10, ENG, HTT, AGO1, ESR1, HABP4, MIR17, ELAVL1, FKBP1A, MGAT5, BAK1, FOS, DDX3X, PCBP1, SNCA, ADIPOR1, JUN, EIF5A, RPS6KB1, RPGR, CASP2, GZMH, IGF2BP2,
FGA, HNRNPK, TARDBP, CDK2, CEBPB, CCL5, USP18, RHOB, ACAN, BTRC, F2RL1, LPL, H1-4, TRIB3, SMARCA4, CUX1, OPRM1, ANXA2, CSK, PTP4A3, NANOG, CSDE1, CD40, GPC3, SMN1,
ATF4, AKAP1, TGFB1, CAPRIN1, EGLN2, ADAR, RCHY1, PDGFRB, BRCA1, MYC, AADAC, PURB, NTF3, EIF4ENIF1, MDM2, CD274, NTRK2, MIR134, CD247, MT-TM, TLR4, FGF2, MIR126, MAPK1, SRSF3,
ERG, NFE2L2, ALAS1, ITGB3, PROS1, SLC24A3, EIF4E, ATXN2, CDKN2A, EIF2AK3
